Organism: Nakaseomyces glabratus CBS 138
Source: Gene Ontology annotations
Aspect: molecular function
Evidence codes: IEA electronic annotation

Genes annotated directly: enables, IEA (17):
CAGL0H10428g, CAGL0M05357g, CAGL0G06424g, CAGL0J06996g, CAGL0A02629g, CAGL0I07271g, VPS27, CAGL0L03135g, CAGL0J06556g, CAGL0I07095g, CAGL0L10472g, CAGL0G02145g, CAGL0H08712g, CAGL0J01001g, CAGL0J11704g, CAGL0I01144g, CAGL0K02761g

GO term: phosphatidylinositol binding
Binding to an inositol-containing glycerophospholipid, i.e. phosphatidylinositol (PtdIns) and its phosphorylated derivatives.
Identifier: GO:0035091
Synonyms: phosphoinositide binding
Parent terms: is a anion binding
